Gramd1c
Mus musculus, miEAA, miRTarBase mature

microRNAs (21):
mmu-miR-669m-3p, mmu-miR-466d-3p, mmu-miR-466k, mmu-miR-1298-5p, mmu-miR-466a-3p, mmu-miR-466i-5p, mmu-miR-466e-5p, mmu-miR-466l-5p, mmu-miR-1187, mmu-miR-466e-3p, mmu-miR-467g, mmu-miR-511-3p, mmu-miR-297b-3p, mmu-miR-466a-5p, mmu-miR-188-5p, mmu-miR-466p-5p, mmu-miR-466n-3p, mmu-miR-205-5p, mmu-miR-466d-5p, mmu-miR-1198-5p, mmu-miR-669f-3p
